chondroitin sulfate proteoglycan biosynthetic process
Canis lupus familiaris, Gene Ontology annotations

The chemical reactions and pathways resulting in the formation of chondroitin sulfate proteoglycans, which consist of a core protein linked to a chondroitin sulfate glycosaminoglycan. The chondroitin sulfate chain is composed of the repeating disaccharide unit beta-(1,4)-D-glucuronic acid-beta-(1,3)-N-acetyl-D-galactosamine, the latter of which can be O-sulfated. Chondroitin sulfate chains are covalently linked to serine/threonine residues (O-linked) of the core protein via a tetrasaccharide linker sequence (xylose-galactose-galactose-glucuronate).

Identifier: GO:0050650
Synonyms: chondroitin sulfate proteoglycan anabolism; chondroitin sulfate proteoglycan biosynthesis; chondroitin sulfate proteoglycan formation; chondroitin sulfate proteoglycan synthesis; chondroitin sulphate proteoglycan biosynthesis; chondroitin sulphate proteoglycan biosynthetic process
Parent terms: is a proteoglycan biosynthetic process; is a chondroitin sulfate proteoglycan metabolic process; is a protein O-linked glycosylation via xylose
Aspect: biological process
Evidence codes: IBA biological aspect of ancestor; IEA electronic annotation; ISS sequence or structural similarity

Genes annotated directly (4):
- CHSY1 (chondroitin sulfate synthase 1): involved in, IBA
- CHSY3 (chondroitin sulfate synthase 3): involved in, IBA
- XYLT1 (xylosyltransferase 1): involved in, IBA; IEA; ISS
- XYLT2 (xylosyltransferase 2): involved in, ISS; IBA; IEA

Genes annotated directly: involved in, IBA; IEA (9):
B3GAT1, B3GAT2, B3GAT3, CHPF, CHPF2, CHST3, CHST7, CSGALNACT2, PXYLP1

Genes annotated directly: involved in, IEA (5):
B3GALT6, CHST11, CHST13, CSGALNACT1, SLC35B2
